Organism: Caenorhabditis elegans
Source: TFLink, small- and large-scale evidence

Targets (635):
pcrg-1 mbtr-1 skpt-1 txbp-3 pqn-71 supr-1 sgo-1 eef-2 prdx-2 nmat-2 enu-3.3 figl-1 thoc-3 cye-1 pfd-6 mom-2 nop-1 dcn-1 pik-1 rpb-7 apd-3 arid-1 cyp-31A2 gskl-2 mig-22
bed-1 gpaa-1 tbb-1 lbp-9 dnj-20 pqn-21 rps-16 cdd-2 pyp-1 did-2 gcc-2 scc-3 slc-25A42 fbxc-44 rpn-6.1 oma-1 puf-3 clu-1 paqr-2 npp-15 fbxa-90 rpl-24 syp-5 ani-3 rpl-22
hrpu-2 reps-1 cpg-2 ehbp-1 aly-2 mdt-19 zyg-12 rpl-12 trcs-1 aspm-1 coh-3 epc-1 klp-15 set-21 mcm-2 phip-1 madf-6 cdc-37 efl-1 usp-50 lipl-7 tsn-1 snpc-3.1 rpb-12 memi-3
nasp-2 mtcu-2 fbxa-215 dlc-1 cash-1 set-2 emc-2 rpn-6.2 dnj-13 mcm-6 rpoa-2 mev-1 cyk-7 nhr-47 syx-5 puf-7 lin-8 syx-16 alh-6 fil-1 nipa-1 nduf-7 atfs-1 wdfy-2 ntl-11
cct-8 pafo-1 rod-1 otub-1 rab-18 metl-1 rbc-2 magu-1 pie-1 prcc-1 polk-1 him-19 zim-1 nmad-1 cct-5 ubxn-2 mct-5 fcho-1 glh-2 pygl-1 ran-1 enu-3.2 msh-5 gex-3 puf-6
cyn-10 athp-1 sec-31 tag-77 cyp-31A3 sphk-1 hop-1 smn-1 unc-11 ddp-1 aptf-2 srh-16 bmk-1 ndk-1 aakg-1 nra-2 ani-2 such-1 coa-7 knl-3 aqp-12 pph-4.1 emb-1 rsu-1 hpo-15
psr-1 cap-2 hmg-4 nra-4 lin-54 msh-2 ubc-9 bath-44 vamp-7 memi-1 egg-6 fkb-7 ari-1.4 chs-1 oma-2 cox-6B sec-61.B duo-1 nono-1 copd-1 rps-23 syp-6 tre-1 rsp-5 rpl-3
dld-1 ppm-2 eef-1A.1 fbp-1 istr-1 unc-85 hel-1 mcm-5 acs-13 era-1 crld-1 aka-1 scc-2 rec-8 anmt-1 tba-2 set-17 mafr-1 gpap-1 spcs-3 vps-51 toca-2 ncap-1 fli-1 zwl-1
sqv-8 algn-13 sas-4 lin-35 rsp-7 rab-30 bub-3 rme-1 smc-4 cfim-1 lmd-1 clh-5 hsp-90 mms-19 vps-32.1 egg-5 hpr-17 rnr-1 rme-2 swsn-6 ugt-12 rsr-1 mrck-1 ptps-1 men-1
otub-3 klp-16 thoc-7 imp-1 zyg-9 dlat-2 sna-2 spe-48 lin-7 hyls-1 egg-3 nhr-142 spas-1 crh-1 orc-5 ubc-7 smcr-8 klp-19 fipr-17 hsp-60 cpg-1 ego-1 rps-28 gln-6 manf-1
gpd-4 rib-2 mtr-4 perm-3 hpo-9 lact-9 bath-41 nud-1 dnj-1 otub-2 twk-5 scm-1 saps-1 ain-2 hgrs-1 znfx-1 eif-3.B pas-6 svh-1 wapl-1 lea-1 xpf-1 npp-7 ptc-1 larp-5
mex-3 hxk-1 tasp-1 snr-3 spe-39 sld-2 rmd-2 clec-104 pcbd-1 hat-1 uba-1 sms-1 mex-5 trpp-5 rpl-29 dnj-9 attf-6 epg-6 tkt-1 tim-1 pde-12 imb-1 sun-1 npp-3 gld-3
ivph-3 mvb-12 mtrr-1 ints-4 lr par-2 mes-6 rsa-1 ubh-4 wht-2 dnj-19 eel-1 swsn-2.2 rpa-1 cnk-1 rsd-2 jmjd-4 str-138 rfp-1 tipn-1 ufd-2 clsp-1 fog-1 prom-1 asb-1
rpn-3 snpc-3.2 haf-3 plin-1 cls-2 cyn-1 nemp-1 mrp-4 rpl-38 cdk-1 syp-3 mex-6 mrg-1 lin-53 ell-1 maph-1.2 alg-5 grl-10 hecw-1 smc-6 srh-8 dhp-1 clec-88 hcp-6 mesp-1
let-630 pnc-1 psf-3 mrpl-12 act-1 cyb-2.1 ubq-2 sar-1 icd-1 kdin-1 fbxc-50 hcp-1 gon-14 gpr-1 ify-1 hcp-4 smo-1 car-1 iscu-1 oef-1 sre-23 gpd-1 ppk-2 vps-18 ceclc-5
znf-598 wip-1 hsp-110 vha-18 smr-1 btbd-10 mex-1 cpar-1 mcm-3 lgg-3 cids-2 sqd-1 emc-1 pcs-1 rnh-1.2 frg-1 rga-3 rps-10 coh-4 mcm-7 pcn-1 pgk-1 srpa-68 scav-3 lin-61
ekl-7 swsn-3 apb-1 nol-58 hsp-6 ttr-53 flh-1 prp-19 egg-2 smg-1 plk-2 pgam-5 csc-1 nrde-2 trap-3 eri-5 nhr-86 npp-1 rsp-2 fbxc-23 tbcc-1 daf-18 ndx-6 tat-4 dad-1
ced-9 app-1 alg-2 ttm-1 cdc-48.1 fust-1 ntl-4 idh-1 zen-4 hus-1 iff-1 clpp-1 par-3 dnj-28 snpc-3.4 mel-28 hrde-4 mdt-22 smu-1 mpc-1 col-38 rnp-8 rde-11 act-2 cnt-1
maph-1.3 ttc-7 rpn-2 phm-2 dvc-1 Y54G9A.7 tra-1 dot-1.1 ima-1 daf-10 his-48 smc-5 szy-4 cox-6A rde-2 top-2 ubc-6 dkf-2 hcp-3 cpg-4 eif-3.C zip-4 mop-25.3 inx-22 unc-40
rpl-35 gpi-1 rgs-5 nstp-10 egg-1 aco-2 cyb-2.2 set-4 mtm-1 gyg-2 eef-1B.1 fic-1 rab-5 pop-1 gmps-1 unc-101 dpm-3 imb-2 nkcc-1 htz-1 srw-90 fbxa-111 lron-10 clec-87 cpg-8
dut-1 abcf-2 srsx-10 npp-21 rps-19 cyb-1 heri-1 ubr-5 cyb-3 abcf-1 lip-1 sdhd-1 spat-2 inx-14 algn-6 cul-4 klp-18 mrpl-11 ppfr-1 ima-2 rpa-2 rpl-5 smg-9 spd-2 rpl-7A
try-1 par-5 fcd-2 afmd-2 prde-1 sgt-1 pch-2 rfc-4 szy-20 cox-5B eas-1 nep-26 mei-2 spe-15 ant-1.1 mtss-1 chc-1 klp-7 simr-1 mec-6 pdhk-2 bub-1 rsp-1 cyc-1 acdh-13
rps-15 egg-4 hsr-9 cpg-3 tag-281 ufd-3 ceh-100 his-3 far-4 isw-1 ints-5 taf-12 ubxn-1 gmn-1 ztf-17 mzt-1 his-1 mrpl-28 act-3 gcy-35 hil-4 fbxa-108 cct-3 pld-1 unc-33
tag-280 spn-4 cdc-25.3 ubl-5 clec-91 letm-1 let-607 czw-1 perm-1 evl-14 tomm-20 hach-1 nduf-2.2 otpl-7 pid-5 pus-1 mca-3 nasp-1 twk-45 inx-7 pgl-2 gld-2 atg-4.1 cyn-7 nol-6
spcs-2 cbd-1 cosa-1 chk-2 puf-11 bath-36 plk-1 rbm-39 plrg-1 cogc-2 rpn-9 coa-5 bag-1 cin-4 npp-8 daf-2 rnr-2 rpl-15 rpb-11 rocf-1 dsb-2 sri-5 atad-3 hars-1 kbp-4
aldo-2 pos-1 wve-1 zhp-2 hpo-18 hpr-9 pabp-2 larp-1 tam-1 fbxc-45

Transcription factor: xnd-1 (X chromosome NonDisjunction factor)
